GPCR, family 3
Homo sapiens, Harmonizome dataset InterPro Predicted Protein Domain Annotations

Link: https://www.ebi.ac.uk/interpro/entry/IPR000337
Set type: protein domain
Association: protein-protein domain associations by sequence similarity to domain signatures
Measurement: association by computational motif search

Genes (14):
GRM4 GRM3 CASR GRM2 GPRC6A GRM5 GABBR2 GRM1 GRM6 TAS1R2 GRM8 GRM7 TAS1R1 TAS1R3
